Set: Ganglioneuroblastoma
Species: Homo sapiens
Database: Harmonizome dataset DisGeNET Gene-Disease Associations
Description: A moderately malignant neoplasm composed of primitive neuroectodermal cells dispersed in myxomatous or fibrous stroma intermixed with mature ganglion cells. It may undergo transformation into a neuroblastoma. It arises from the sympathetic trunk or less frequently from the adrenal medulla, cerebral cortex, and other locations. Cervical ganglioneuroblastomas may be associated with HORNER SYNDROME and the tumor may occasionally secrete vasoactive intestinal peptide, resulting in chronic diarrhea.. A neuroblastic tumor characterized by the presence of neuroblastic cells, ganglion cells, and a stroma with Schwannian differentiation constituting more than fifty-percent of the tumor volume. There are two histologic subtypes identified: ganglioneuroblastoma, intermixed and ganglioneuroblastoma, and nodular.|A moderately malignant neoplasm composed of primitive neuroectodermal cells dispersed in myxomatous or fibrous stroma intermixed with mature ganglion cells. It may undergo transformation into a neuroblastoma. It arises from the sympathetic trunk or less frequently from the adrenal medulla, cerebral cortex, and other locations. Cervical ganglioneuroblastomas may be associated with HORNER SYNDROME and the tumor may occasionally secrete vasoactive intestinal peptide, resulting in chronic diarrhea (MeSH).|A neuroblastic tumor characterized by the presence of neuroblastic cells, ganglion cells, and a stroma with Schwannian differentiation constituting more than fifty-percent of the tumor volume. There are two histologic subtypes identified: ganglioneuroblastoma, intermixed and ganglioneuroblastoma, nodular. (Experimental Factor Ontology, EFO_0000502)
Link: https://www.disgenet.org/browser/0/1/0/C0206718
Set type: disease
Association: gene-disease associations curated from genetic association studies
Measurement: genetic association by data aggregation from genome-wide association and other genetic association studies

Genes (57):
SLC2A1, BCL2, FUBP1, PHOX2B, UCHL1, HCLS1, WASF3, LGALS3, NGF, NTRK2, ALK, UQCC2, ERBB3, GAPDH, VIP, PSIP1, CD58, ITGAV, ACTB, NCAM1, CCND1, ASCL1, LGMN, SST, BDNF,
KDM1A, PDLIM5, TCF3, TH, PCNA, KIF1B, TNFRSF1B, GALP, CD44, ADRB3, INSM1, UTS2, CRH, TP53, RET, EDN3, PTHLH, MYO1H, GAP43, SIGLEC7, HIC1, IL2RB, EWSR1, FGF8, KHSRP,
MYCN, CUX1, ITGA5, NPY, GDNF, NTRK1, TAC1
